FOXE3 (forkhead box E3)
Homo sapiens, ChEA3 tissue library, adipose

Content: genes co-expressed with the factor in samples of this tissue

Co-expressed genes (300):
ZNF488, TP73, RP11-350O14.18, AC006987.5, PIANP, SNX18P27, CTD-3145H4.1, CTC-479C5.11, RP11-296L22.7, RP11-460N20.3, JPH3, SLC18A3, HS3ST6, RBMY1HP, SHISA8, DLK2, AC006011.4, CD164L2, NIPAL4, HOXD11, ST8SIA2, OTOP2, RP1-85D24.1, SYNGR4, HMGN2P9,
RP11-57B24.1, RP11-472G23.3, NUSAP1, CLCN1, AC006499.7, POU3F1, GRHL3, GAS2L1P1, SLC6A10P, CCDC33, ODAD3, CADM4, LKAAEAR1, TRAPPC2P2, PAQR6, LCN12, CRYBG2, MTND4P16, AC027612.4, TRIM49B, PRAMEF34P, ATAT1, FAM163B, FOXO6, SMIM45,
KCNAB3, HAUS1P2, MC2R, RP11-852E15.1, EFNA2, UNC93A, PNCK, AC083822.2, SNRPD2P2, GS1-124K5.9, ASB10, NDUFA8P1, VN1R46P, KLK2, BARX2, GOT2P1, AC092568.1, PSD2, MTCYBP11, FBN3, CMTM1, GCK, SLC35D3, AP000889.1, HRH3,
TMEM95, SPDYE7P, CAB39P1, LMTK3, CTD-2593A12.3, GABRQ, FAM131B, CHCHD2P8, RHBDL3, SOX14, ATP6V0CP1, MTND1P34, PRR20A, PRR20B, PRR20D, PRR20E, LHFPL1, TBX6, COL2A1, EXOC7P1, RP13-177J6.3, HOXD10, RPL39P36, AMH, WFIKKN1,
ALOX12B, OR2H1, OLIG3, B4GALNT1, RP11-1112G13.3, NR2E1, FUT2BP, TAS2R39, KASH5, NR5A1, SOX21, HCN4, TRIM60P19, BTBD10P2, SYT3, RP11-91K8.2, KCNC1, CASKIN1, RP11-816B4.1, PADI1, ZNF732, AC079781.8, CCER2, CTXN1, PRRT1,
ZFHX2, SPHAR, KCNC3, CNOT3, TUBBP8, POU4F3, GBX2, SDR9C7, ENTPD2, KCND1, MSI1, OTX1, RP11-307I2.1, CTD-2302E22.1, ARL5AP2, CH507-152C13.4, DLX4, AC015977.5, AC009474.1, GPR3, FMO6P, PXDN, HSPE1P6, CERS1, SYT10,
RP11-597A11.3, ABCG4, SLC29A4P2, RP11-415D17.1, MTCO1P29, HOXB13, TEX13B, RBISP2, PCDHGC4, OR7E15P, TMPRSS6, RNF208, MTCYBP2, RP11-480D4.4, CACNB3, IGDCC3, CNFN, COQ10BP2, SPACA6, RP11-651P23.2, LRTM2, RBMXL3, GPR87, MYOZ3, TTLL8,
SAMD10, RP11-548K12.2, RP11-1109M24.7, KRTAP10-3, RP11-305M3.2, RP11-386M24.1, RP11-81M19.1, RP11-360D2.1, USF1P1, CTC-498M16.3, DISP3, NECTIN4, PTP4A1P1, RP11-814E24.1, ETF1P1, SLC9A3P1, CLDN16, PRR20C, GOLGA8VP, NKX2-5, EFL1P1, AC097533.1, SACK1C, MOG, UCMA,
RP11-702C7.2, OR7E83P, PTP4A1P3, CHRM4, CAMK2N2, TMEM210, OR4D8P, TXNDC2, RP4-744I24.4, UBAP2L, RPL23AP40, RP11-1379J22.7, RP4-669B10.6, SDK2, UNC79, C16orf96, PPP2R2C, PHOX2B, RTL8A, OR7E128P, ALG3P1, ANKRD13C-DT, IGSF9, INHBC, RP13-383K5.4,
NKAIN4, OTOP3, CTD-2302E22.5, RP11-404K5.2, CDT1, ALOXE3, CSH2, OR4Q2, RP11-541E12.1, UPK2, SLC5A8, KCNJ18, NPM1P17, MLNR, RNASEK, C1QL2, ATP6V0A4, RASGEF1C, AC016831.3, RP11-681L4.1, DDX3P2, FOXG1, RP11-434H6.2, RP11-747H12.4, PRR36,
APLP1, NACAD, RP11-139F4.2, CPN1, ALG1L7P, RPL17P19, FAM222B, PBX2P1, RP11-697E2.7, MGRN1, TP53I11, ATP13A5, RP11-109P14.2, NTMT2, TTBK1, MTND3P19, GSTA5, GS1-393G12.13, ATXN2L, DBF4B, SULT1D1P, CTD-2116N17.1, PSPN, FAM197Y7, IL9RP2,
CDH8, OR2W6P, KRT127P, RP11-248C1.4, NTRK1, SIAH3, GPC2, KRT8P20, KHDC1L, DNAH3, GPR148, COL11A2P1, LRRC52, RP11-794P6.2, RP11-417B4.3, RP11-34P1.1, AC092646.1, ESCO2, KRTAP10-11, TREML2, GPR173, BSND, C16orf82, RPL32P26, LCE1E
